# CACACUU

Organism: Homo sapiens
Source: miEAA, miRBase Seed family mature

microRNAs (1):
hsa-miR-216b-3p
